Organism: Homo sapiens
Source: ChEA3 tissue library, prostate
Content: genes co-expressed with the factor in samples of this tissue

Co-expressed genes (300):
AC093642.5, RPL23AP82, TTC39B, GTF2IP20, LINC01347, SEC14L6, RP11-274B21.2, CERKL, WASH6P, CICP19, RP4-669L17.8, RP11-814E24.3, LLNLF-176F2.1, RP11-34P13.16, RP11-34P13.15, FO538757.1, WASH7P, WASH3P, WASHC1, RP11-206L10.2, KCNB1, FAM157A, WASH5P, KEAP1, ANAPC5,
SEC31A, ATP11A, OR10AK1P, CDRT15P2, RP6-166C19.22, RP1-197J16.1, AC005178.1, RP11-529A4.5, COX6B1P7, BPY2DP, RP13-359K18.1, CTD-2526A2.6, RAC1P8, LCE3B, AC008746.9, RP11-56L13.6, MTND3P24, MTCYBP6, RP11-44I10.5, AC006335.10, RP11-429G17.2, RP11-175M2.1, AC009491.2, KRTAP19-2, TRMT112P1,
RP11-390F10.3, HSPE1P24, RP11-222O23.1, RP11-651H2.1, RAB28P1, IGLVIV-64, RP11-811J10.1, AE000659.41, CYP3A137P, AC017019.1, IGHVII-51-2, AC010154.2, AC114755.2, RP11-561G1.3, RP11-42I10.3, RP11-473E1.1, RP11-552J9.13, RP11-552E4.4, UBE2V1P10, RP11-686N4.1, RP11-626K17.2, RP5-1193P9.4, RP6-14C6.3, RP11-536P16.4, RP11-617O8.1,
RP11-73B8.3, RP11-12K11.1, TSPY18P, TSPY19P, RP11-338I24.1, MRPS5P3, CYP2C60P, RP11-492L8.1, RP11-782K4.1, RP11-467N20.6, RP11-575M4.1, IGKV3-25, SNRPFP3, RP13-77O11.12, RP11-536P16.8, TRDJ1, GEMIN2P1, RPS29P28, IGLVI-20, RP1-107N3.2, CT47A10, CT47A2, CT47A3, CT47A4, CT47A5,
CT47A8, CT47A9, BRK1P2, RP11-144A16.4, ABC9-43961700F1.1, REXO1L5P, AC027124.3, TRDJ4, RP11-105L10.1, RP4-608O15.4, GPM6BP3, CTD-3216D2.4, RP11-1437A8.2, AC097463.2, IGHVIII-67-2, RP11-19P22.3, USP9YP24, IGHVIII-25-1, RP11-144A16.5, AC010086.5, RP1-142O9.2, RP11-529J17.5, RP11-272G22.1, RP6-166C19.16, DEFB114,
NDUFA5P7, TSPY16P, AC137675.1, ELOCP4, RP11-386D6.3, RP11-390C19.1, SLC25A1P2, RP11-366N18.5, IGHD2-8, AC078974.2, RP11-441G8.1, AC063956.1, AC063956.2, PNPLA4P1, IGHD2-2, IGKV2D-19, RPL22P5, IGHVII-67-1, RP6-166C19.12, RP6-166C19.13, RP6-166C19.15, RP6-166C19.19, RP6-166C19.21, RP11-295P22.3, IGHD2-15,
VN1R105P, CH17-184J24.5, AC005042.1, AC006499.9, AC008622.1, AC010518.2, AC011380.1, AC012363.1, AC016734.1, AC018902.1, AC022210.1, AC026449.1, AC055866.1, AC069499.1, AC073130.2, AC104581.1, AC105009.1, AC126407.1, AL049872.1, AL135842.1, AL138751.1, AL158839.1, AL356135.1, AP001888.1, CH17-184J24.2,
CR759815.1, CR847794.1, CTD-2057D4.2, DASS-397D15.5, GU182339.6, GU182343.5, GU182343.7, GU182351.11, GU182351.6, GU182352.6, GU182354.3, GU182354.5, GU182358.3, HLA-N, IGHD1-1, IGHD1-14, IGHD1-20, IGHD1-26, IGHD1-7, IGHD1OR15-1A, IGHD1OR15-1B, IGHD2-21, IGHD3-22, IGHD4-11, IGHD4-17,
IGHD4-23, IGHD4-4, IGHD4OR15-4A, IGHD4OR15-4B, IGHD5-12, IGHD5-18, IGHD5-24, IGHD5-5, IGHD5OR15-5A, IGHD5OR15-5B, IGHD6-13, IGHD6-19, IGHD6-25, IGHD6-6, IGHD7-27, IGHV1OR16-2, IGHVIII-22-2, KRTAP9-11P, NMTRS-TGA3-1, RP1-66C13.2, RP11-145M9.2, RP11-147B8.3, RP11-157B13.10, RP11-23E10.5, RP11-324E6.8,
RP11-395E19.5, RP11-467N20.8, RP11-564H18.1, RP11-586K12.7, RP5-1174J21.1, RP6-166C19.17, RP6-166C19.18, RP6-166C19.20, RP6-166C19.23, TEX28P1, TEX28P2, TRBD1, TRDD1, TRDD2, TRDD3, TRIM60P10Y, WI2-1043J20.1, XXBAC-BCX105G6.11, RP1-269O5.3, RP11-774G5.1, AC007322.5, LL22NC03-48A11.14, RP13-77O11.11, RP11-373F14.2, RP11-2P2.1,
RP11-373F14.1, RP11-435O11.5, RP11-407A16.8, RP11-139F9.1, AC008641.1, AC087651.1, RP11-474O21.2, GU182357.6, AC090955.5, RP11-299H22.4, IGHV8-51-1, RPS28P1, SNRPGP7, RP11-726G23.6, RP11-1292F20.1, DEFB108A, CTD-2579N5.4, RP11-79C6.1, DEFB133, RP11-463M14.1, RP11-643N23.1, IGKV3D-34, AL133475.1, RP11-485B17.12, RP11-598G2.1,
RP1-66C13.1, RP11-147B8.2, RP11-213N20.1, GU182352.4, RP11-161P17.2, RP11-108F14.1, RP11-552E4.5, RPL30P1, RP11-483E23.5, OR8I4P, RP11-529A4.9, RP11-802H3.1, RP11-164O23.5, AC009121.1, TRIM60P3Y, TSPY24P, IGLV3-26, OR5BQ1P, SIGLEC26P, AC013442.1, RP13-483F6.2, RP11-408E5.8, AC097463.1, PLCE1P1, FAM166AP9

Transcription factor: ZNF605 (zinc finger protein 605)
